bloc complex
Homo sapiens, Harmonizome dataset GO Cellular Component Annotations 2015

Any of several protein complexes required for the biogenesis of specialized organelles of the endosomal-lysosomal system, such as melanosomes, platelet dense granules, and other related organelles; acronym for biogenesis of lysosomal-related organelles complex. (Gene Ontology, GO_0031082)

Link: http://amigo.geneontology.org/amigo/term/GO:0031082
Set type: cellular component

Genes (19):
BLOC1S1 BLOC1S2 BLOC1S3 BLOC1S4 BLOC1S5 BLOC1S6 DTNBP1 HPS1 HPS3 HPS4 HPS5 HPS6 KXD1 PI4K2A SNAP25 SNAP47 SNAPIN STX12 WASHC4
